Type 2 papillary renal cell carcinoma
Homo sapiens, miEAA, miRPathDB WikiPathways mature

microRNAs (40):
- hsa-miR-6803-3p
- hsa-miR-22-3p
- hsa-miR-200b-3p
- hsa-miR-199a-5p
- hsa-miR-4529-5p
- hsa-miR-142-5p
- hsa-miR-17-5p
- hsa-miR-106b-5p
- hsa-miR-943
- hsa-miR-200c-3p
- hsa-miR-145-5p
- hsa-miR-6759-5p
- hsa-miR-1293
- hsa-miR-21-5p
- hsa-miR-203a-3p
- hsa-miR-6841-5p
- hsa-miR-6074
- hsa-miR-429
- hsa-miR-29a-3p
- hsa-miR-212-3p
- hsa-miR-4483
- hsa-miR-29b-3p
- hsa-miR-5681b
- hsa-miR-4641
- hsa-miR-20a-5p
- hsa-miR-422a
- hsa-miR-6818-5p
- hsa-miR-4268
- hsa-miR-324-3p
- hsa-miR-106a-5p
- hsa-miR-198
- hsa-miR-140-5p
- hsa-miR-185-5p
- hsa-miR-29c-3p
- hsa-miR-125a-5p
- hsa-miR-6755-5p
- hsa-miR-574-3p
- hsa-miR-299-5p
- hsa-miR-4999-5p
- hsa-miR-20b-5p
